# fis1

Organism: Homo sapiens
Source: Harmonizome dataset GeneRIF Biological Term Annotations
Set type: biological term
Association: gene-biological term associations from literature-supported statements describing functions of genes
Measurement: association by literature curation

fission 1 (mitochondrial outer membrane) homolog (S. cerevisiae). The balance between fission and fusion regulates the morphology of mitochondria. TTC11 is a component of a mitochondrial complex that promotes mitochondrial fission (James et al., 2003 [PubMed 12783892]).[supplied by OMIM, Mar 2008] (NCBI Entrez Gene Database, 51024)

Genes (13):
ANGPT2, BCAP31, DNM1L, FIS1, GDAP1, MFF, MFN1, MIEF1, MIEF2, OPA1, PDCD7, PEX11B, TBC1D15
